Organism: Drosophila melanogaster
Source: Alliance of Genome Resources disease annotations
Evidence codes: IEA electronic annotation

Associated genes (2):
- cocoon (cocoon): implicated via orthology, IEA based on TARDBP (Hsa)
- TBPH (TAR DNA-binding protein-43 homolog): implicated, CEC (P{GD6943}unspecified|P{UAS-UGGAA.W}unspecified) PMID:28343865; CEC (P{GD6943}unspecified|P{UAS-UGGAA.S}unspecified) PMID:28343865 | implicated via orthology, IEA based on TARDBP (Hsa)

Disease: spinocerebellar ataxia 31
An autosomal dominant cerebellar ataxia that is characterized by late-onset ataxia, dysarthria and horizontal nystagmus, has material basis in repeat expansion mutation in the BEAN1 gene.
Identifier: DOID:0050980
Synonyms: SCA31; spinocerebellar ataxia, 16q22-linked; spinocerebellar ataxia type 31
Parent terms: is a autosomal dominant cerebellar ataxia
